TFAP4 (Homo sapiens): relations recorded in curated interaction databases

TFAP4 interacts with ACTR3B (BioGRID) [PMID 33961781]; ADAMTS4 (IntAct/BioGRID) [PMID 28514442, 33961781]; AIM2 (IntAct/BioGRID) [PMID 25665578]; AJUBA (IntAct/BioGRID) [PMID 32296183]; ANGPTL7 (IntAct/BioGRID) [PMID 28514442, 33961781]; APEX1 (IntAct/BioGRID) [PMID 19505873]; ARID1A (BioGRID) [PMID 19505873]; ARID2 (BioGRID) [PMID 19505873]; ARRB2 (IntAct/BioGRID) [PMID 28514442, 33961781]; ATF1 (IntAct/BioGRID) [PMID 28514442, 33961781]; BPTF (BioGRID) [PMID 26344197]; BRCA1 (BioGRID) [PMID 19505873]; BRD4 (BioGRID) [PMID 31239290, 32416067]; BRD7 (BioGRID) [PMID 19505873]; BTAF1 (BioGRID) [PMID 19505873]; BTRC (IntAct/BioGRID) [PMID 24500709, 25900982, 26091241, 28514442, 33961781]; CABIN1 (IntAct/BioGRID) [PMID 19505873, 28514442, 33961781]; CHRAC1 (BioGRID) [PMID 19505873]; CIC (BioGRID) [PMID 29844126]; CKAP5 (BioGRID) [PMID 19505873]; CLOCK (BioGRID) [PMID 19505873]; COIL (BioGRID) [PMID 34079125]; CTBP1 (BioGRID) [PMID 19505873]; CTC1 (IntAct/BioGRID) [PMID 28514442, 33961781]; CTCF (IntAct/BioGRID) [PMID 19505873].
TFAP4 interacts with CUL1 (BioGRID) [PMID 24500709]; DDX39B (BioGRID) [PMID 19505873]; DNTTIP1 (BioGRID) [PMID 19505873]; DOT1L (BioGRID) [PMID 35850772]; E2F4 (BioGRID) [PMID 35253629]; EFNB1 (BioGRID) [PMID 33961781]; EHMT1 (BioGRID) [PMID 19505873]; EHMT2 (BioGRID) [PMID 19505873]; ELAVL1 (BioGRID) [PMID 19322201]; ELOB (BioGRID) [PMID 31253590]; ESRRA (BioGRID) [PMID 19505873]; EXOSC8 (IntAct/BioGRID) [PMID 25416956, 32296183]; FBXO38 (BioGRID) [PMID 30804394]; FBXW11 (IntAct/BioGRID) [PMID 19615732, 24500709, 25332235, 25515538, 25900982, 28514442 and 1 more]; FMO2 (BioGRID) [PMID 22242598]; FOXA1 (IntAct/BioGRID) [PMID 25609649]; FOXE1 (IntAct/BioGRID) [PMID 25609649]; FOXK1 (IntAct/BioGRID) [PMID 28514442, 33961781]; FOXK2 (IntAct/BioGRID) [PMID 25609649, 28514442, 33961781]; GEM (IntAct/DIP) [PMID 16924111]; GNB4 (IntAct/BioGRID) [PMID 28514442]; GOLGA2 (IntAct/BioGRID) [PMID 25416956, 32296183]; GTF2I (BioGRID) [PMID 19505873]; H4C1 (BioGRID) [PMID 30804502]; H4C11 (BioGRID) [PMID 30804502].
TFAP4 interacts with H4C12 (BioGRID) [PMID 30804502]; H4C13 (BioGRID) [PMID 30804502]; H4C14 (BioGRID) [PMID 30804502]; H4C15 (BioGRID) [PMID 30804502]; H4C16 (BioGRID) [PMID 30804502]; H4C2 (BioGRID) [PMID 30804502]; H4C3 (BioGRID) [PMID 30804502]; H4C4 (BioGRID) [PMID 30804502]; H4C5 (BioGRID) [PMID 30804502]; H4C6 (BioGRID) [PMID 30804502]; H4C8 (BioGRID) [PMID 30804502]; H4C9 (BioGRID) [PMID 30804502]; HDAC1 (IntAct/BioGRID) [PMID 19505873]; HDAC2 (BioGRID) [PMID 19505873]; HDAC3 (IntAct/DIP) [PMID 16924111]; HIRA (IntAct/BioGRID) [PMID 28514442, 33961781]; HMGB1 (BioGRID) [PMID 19505873]; HMGB2 (BioGRID) [PMID 19505873]; HMGB3 (BioGRID) [PMID 19505873]; HNF4A (BIND) [PMID 14988562]; HNRNPL (BioGRID) [PMID 28611215]; HPF1 (BioGRID) [PMID 19505873]; IL12B (IntAct) [PMID 33179750]; INCA1 (IntAct/BioGRID) [PMID 32296183]; INO80E (BioGRID) [PMID 19505873].
TFAP4 interacts with KCTD17 (BioGRID) [PMID 33961781]; KCTD2 (IntAct/BioGRID) [PMID 28514442]; KLF16 (IntAct/BioGRID) [PMID 35140242]; KLK6 (IntAct) [PMID 32814053]; MAD2L1 (BioGRID) [PMID 33961781]; MAD2L2 (IntAct/BioGRID) [PMID 29656893]; MBD2 (BioGRID) [PMID 19505873]; MCRS1 (IntAct/BioGRID) [PMID 32296183]; MDC1 (BioGRID) [PMID 19505873]; MEN1 (BioGRID) [PMID 35850772]; MIDEAS (BioGRID) [PMID 19505873]; MTA3 (BioGRID) [PMID 19505873]; MTCL3 (BioGRID) [PMID 19505873]; NAV3 (BioGRID) [PMID 19505873]; NCOR2 (DIP) [PMID 16924111]; NDUFB7 (IntAct) [PMID 32296183]; NEU2 (IntAct/BioGRID) [PMID 26186194, 28514442, 33961781]; NFATC2 (BioGRID) [PMID 19505873]; NFIA (BioGRID) [PMID 19505873]; NFIC (IntAct/BioGRID) [PMID 19505873, 35140242]; NFIX (IntAct/BioGRID) [PMID 35140242]; NGEF (BioGRID) [PMID 19505873]; NR2F1 (BioGRID) [PMID 19505873]; NR2F2 (BioGRID) [PMID 19505873]; NR2F6 (BioGRID) [PMID 19505873].
TFAP4 interacts with OR3A1 (BioGRID) [PMID 19505873]; PARP2 (BioGRID) [PMID 19505873]; PAX6 (IntAct/BioGRID) [PMID 35140242]; PCNA (BioGRID) [PMID 19505873]; PDE9A (BioGRID) [PMID 21516116]; PKNOX1 (BioGRID) [PMID 19505873]; POLE2 (BioGRID) [PMID 19505873]; PPP6R3 (BioGRID) [PMID 19505873]; PRDM16 (BioGRID) [PMID 19505873]; PRDM5 (IntAct) [PMID 25416956]; PRKCA (BioGRID) [PMID 33961781]; PTPN3 (IntAct/BioGRID) [PMID 32296183]; PYHIN1 (BioGRID) [PMID 25665578]; RAD50 (BioGRID) [PMID 19505873]; RAN (BioGRID) [PMID 19505873]; RBPJ (IntAct/BioGRID) [PMID 25609649, 36129980]; S100A2 (BioGRID) [PMID 33961781]; S100A8 (BioGRID) [PMID 19505873]; SAP130 (BioGRID) [PMID 19505873]; SFMBT2 (IntAct/BioGRID) [PMID 32296183]; SIN3A (IntAct/BioGRID) [PMID 28514442]; SIN3B (BioGRID) [PMID 19505873]; SKP1 (BioGRID) [PMID 24500709, 33961781]; SLC25A43 (BioGRID) [PMID 33961781]; SMARCB1 (BioGRID) [PMID 19505873].
TFAP4 interacts with SMARCC2 (BioGRID) [PMID 19505873]; SMARCE1 (BioGRID) [PMID 19505873]; SNRNP200 (BioGRID) [PMID 26344197]; SOX15 (IntAct/BioGRID) [PMID 35140242]; SOX2 (IntAct/BioGRID) [PMID 28794006, 35140242]; SP1 (IntAct/BioGRID) [PMID 19505873]; SP3 (BioGRID) [PMID 19505873]; SRP54 (BioGRID) [PMID 22939629]; STN1 (IntAct/BioGRID) [PMID 28514442, 33961781]; TEAD1 (IntAct/BioGRID) [PMID 35140242]; TEKT4 (IntAct/BioGRID) [PMID 32296183]; TERF2 (BioGRID) [PMID 19505873]; TERF2IP (BioGRID) [PMID 19505873]; TFCP2 (BioGRID) [PMID 19505873]; TFCP2L1 (BioGRID) [PMID 19505873]; THYN1 (BioGRID) [PMID 19505873]; TLK2 (IntAct) [PMID 33323470]; TLX1 (IntAct/BioGRID) [PMID 35140242]; TOPBP1 (BioGRID) [PMID 19505873]; TP53 (BioGRID) [PMID 19505873]; TRAF1 (IntAct/BioGRID) [PMID 25416956, 32296183]; TRAF4 (IntAct/BioGRID) [PMID 32296183]; TRIB2 (IntAct/BioGRID) [PMID 28514442, 33961781]; TTF2 (BioGRID) [PMID 19505873]; UBN2 (IntAct/BioGRID) [PMID 28514442, 33961781].
TFAP4 interacts with UBP1 (BioGRID) [PMID 19505873]; UHRF2 (BioGRID) [PMID 19505873, 27114453]; USF2 (BioGRID) [PMID 19505873]; USP15 (BioGRID) [PMID 31952546]; VMAC (IntAct/BioGRID) [PMID 32296183]; VRK1 (BioGRID) [PMID 19505873]; WDR45B (IntAct/BioGRID) [PMID 28514442, 33961781]; WIZ (BioGRID) [PMID 19505873]; XRCC5 (BioGRID) [PMID 22939629]; YEATS2 (BioGRID) [PMID 19505873]; ZBTB7A (BioGRID) [PMID 19505873]; ZBTB7B (BioGRID) [PMID 19505873]; ZHX3 (BioGRID) [PMID 19505873]; ZNF335 (BioGRID) [PMID 19505873]; ZNF462 (BioGRID) [PMID 19505873]; ZZZ3 (BioGRID) [PMID 19505873].